Organism: Homo sapiens
Source: miEAA, miRPathDB GO Biological process mature

microRNAs (14):
hsa-miR-101-3p hsa-miR-1178-5p hsa-miR-155-5p hsa-miR-18a-5p hsa-miR-27a-3p hsa-miR-29a-3p hsa-miR-424-5p hsa-miR-448 hsa-miR-4720-3p hsa-miR-4804-3p hsa-miR-495-3p hsa-miR-503-5p hsa-miR-543 hsa-miR-889-3p

microRNA set: positive regulation of mammary gland epithelial cell proliferation
